# carbohydrate biosynthetic process

Organism: Bos taurus
Source: Gene Ontology annotations
Aspect: biological process
Evidence codes: IEA electronic annotation

The chemical reactions and pathways resulting in the formation of carbohydrates, any of a group of organic compounds based of the general formula Cx(H2O)y.

Genes annotated directly: involved in, IEA (7):
- CHST10 (carbohydrate sulfotransferase 10)
- CHST11 (carbohydrate sulfotransferase 11)
- CHST12 (carbohydrate sulfotransferase 12)
- CHST13 (carbohydrate sulfotransferase 13)
- CHST8 (carbohydrate sulfotransferase 8)
- CHST9 (carbohydrate sulfotransferase 9)
- NANS (N-acetylneuraminate synthase)

Further genes annotated to more specific terms (54):
AGL, AKR1A1, ALDOB, B4GALT1, CHST15, CRTC2, CRY1, DERPC, EPM2A, EXT1, EXT2, FBP1, FBP2, FUT9, G6PC1, G6PC2, G6PC3, G6PD, GBE1, GOT1, GPD1, GPI, GULO, GYG1, GYG2,
GYS1, GYS2, HAS1, HAS2, HAS3, LALBA, MDH2, MGAT2, MPDU1, NHLRC1, NR1D1, PC, PCK1, PCK2, PGAM1, PGK1, PGM2, PGP, PPARGC1A, PPP1R3C, RGN, SDS, SLC25A11, SLC25A13, SORD,
ST3GAL4, ST6GALNAC1, TPI1, UGP2

Identifier: GO:0016051
Synonyms: anabolic carbohydrate metabolic process; anabolic carbohydrate metabolism; carbohydrate anabolism; carbohydrate biosynthesis; carbohydrate formation; carbohydrate synthesis
Parent terms: is a carbohydrate metabolic process; is a biosynthetic process
Child terms with annotated genes: polysaccharide biosynthetic process (19); oligosaccharide biosynthetic process (7); alditol biosynthetic process (2); monosaccharide biosynthetic process (28)
